PD081570
Homo sapiens, Probes & Drugs

Targets (4):
- CCNE1 (cyclin E1): cellular pActivity 6.41
- CDK2 (cyclin dependent kinase 2): cellular pActivity 6.41
- CDK3 (cyclin dependent kinase 3): cellular pActivity 6.52
- GRK2 (G protein-coupled receptor kinase 2): cellular pActivity 8.49
